GO term: telomerase catalytic core complex
Species: Xenopus tropicalis
Database: Gene Ontology annotations
Description: The minimal catalytic core of telomerase is a ribonucleoprotein complex composed of a catalytic reverse transcriptase subunit and an RNA subunit that provides the template for telomeric DNA addition.
Identifier: GO:0000333
Parent terms: is a telomerase holoenzyme complex; is a transferase complex, transferring phosphorus-containing groups
Aspect: cellular component
Evidence codes: IBA biological aspect of ancestor

Genes annotated directly (1):
- tert (telomerase reverse transcriptase): part of, IBA
